left-handed Z-DNA binding (GO:0003692)
Mus musculus, miEAA, GO Annotations indirect mature

microRNAs (6):
mmu-miR-206-3p, mmu-miR-362-5p, mmu-miR-149-5p, mmu-miR-34b-5p, mmu-miR-30e-5p, mmu-miR-1a-3p
